# Enterocyte progenitor cell, Gut

Organism: Mus musculus
Source: CellMarker 2.0
Tissue: Gut
Condition: normal

Marker genes (2):
- Cftr (CF transmembrane conductance regulator): experiment (PMID 32180555)
- Krt19 (keratin 19): experiment (PMID 32180555)

Papers: ISX-29 manipulates endocrine progenitor fate revealing conserved intestinal lineages in mouse and human organoids. Molecular metabolism 2020 (PMID 32180555)
